# mmu-miR-325-3p

Organism: Mus musculus
Source: DIANA-TarBase v9

Targets supported by HITS-CLIP (1):
- Zfp850 (zinc finger protein 850)
